Organism: Arabidopsis thaliana
Source: AGRIS AtRegNet

Confirmed direct targets, PMID 25533953 (2):
BLH3, PHB

Transcription factor: AT2G26940
